GO term: regulation of extrinsic apoptotic signaling pathway via death domain receptors
Species: Drosophila melanogaster
Database: Gene Ontology annotations
Description: Any process that modulates the frequency, rate or extent of extrinsic apoptotic signaling pathway via death domain receptors.
Identifier: GO:1902041
Parent terms: is a regulation of extrinsic apoptotic signaling pathway
Regulates: regulates extrinsic apoptotic signaling pathway via death domain receptors
Child terms with annotated genes: negative regulation of extrinsic apoptotic signaling pathway via death domain receptors (2)
Aspect: biological process
Evidence codes: ISS sequence or structural similarity

Genes annotated directly (1):
- Rab3-GEF (Rab3 GDP-GTP exchange factor): involved in, ISS

Further genes annotated to more specific terms (2):
- CG10257 (uncharacterized protein)
- CG17019 (uncharacterized protein)
